Organism: Homo sapiens
Source: GenCC gene-disease validity submissions

Genes (1):
- FOSL2 (FOS like 2, AP-1 transcription factor subunit): moderate (autosomal dominant, G2P) PMID:36197437; strong (autosomal dominant, PanelApp Australia) PMID:36197437; supportive (autosomal dominant, Orphanet) PMID:36197437

Disease: aplasia cutis-enamel dysplasia syndrome
Identifier: MONDO:0968978
